Relations of Homo sapiens OR52R1 in curated interaction databases, through Pathway Commons

OR52R1 interacts with ANKRD40 (BioGRID) [PMID 33961781]; BIRC6 (BioGRID) [PMID 33961781]; FDXR (BioGRID) [PMID 33961781]; IFT20 (BioGRID) [PMID 33961781]; PRXL2A (BioGRID) [PMID 33961781]; RNF115 (BioGRID) [PMID 33961781]; TTR (BioGRID) [PMID 33961781]; USP9Y (BioGRID) [PMID 33961781].